Set: BIOCARTA_CB1R_PATHWAY
Species: Mus musculus
Database: MSigDB 2026.2.Mm, BioCarta pathways
Description: Metabolism of Anandamide, an Endogenous Cannabinoid

Members (7):
- Baat (bile acid-Coenzyme A: amino acid N-acyltransferase)
- Cnr1 (cannabinoid receptor 1)
- Cnr2 (cannabinoid receptor 2)
- Faah (fatty acid amide hydrolase)
- Pld1 (phospholipase D1)
- Pld2 (phospholipase D2)
- Pld3 (phospholipase D family member 3)
